# cupric reductase (NADH) activity

Organism: Sus scrofa
Source: Gene Ontology annotations
Aspect: molecular function
Evidence codes: IBA biological aspect of ancestor; IEA electronic annotation

Catalysis of the reaction: 2 Cu2+ + NADH = 2 Cu+ + H+ + NAD+.

Genes annotated directly (2):
- STEAP3 (STEAP3 metalloreductase): enables, IBA
- STEAP4 (STEAP4 metalloreductase): enables, IBA; IEA

Identifier: GO:0008823
Parent terms: is a oxidoreductase activity, acting on metal ions, NAD or NADP as acceptor
